Organism: Homo sapiens
Source: miEAA, GO Annotations indirect mature

microRNAs (21):
- hsa-miR-1281
- hsa-miR-26b-5p
- hsa-miR-3183
- hsa-miR-3190-5p
- hsa-miR-4279
- hsa-miR-4701-5p
- hsa-miR-4723-3p
- hsa-miR-4768-5p
- hsa-miR-5193
- hsa-miR-588
- hsa-miR-660-3p
- hsa-miR-6740-3p
- hsa-miR-6769b-3p
- hsa-miR-6779-3p
- hsa-miR-6833-3p
- hsa-miR-6845-3p
- hsa-miR-6873-3p
- hsa-miR-6880-3p
- hsa-miR-6886-3p
- hsa-miR-7111-3p
- hsa-miR-942-5p

microRNA set: hormonal regulation of the force of heart contraction (GO:0003058)
